# morula formation

Organism: Bos taurus
Source: Gene Ontology annotations
Aspect: biological process
Evidence codes: IEA electronic annotation

The initial formation of a spherical embryonic mass of blastomeres formed before the blastula and resulting from cleavage of the fertilized ovum.

Genes annotated directly (1):
- TFAP2C (transcription factor AP-2 gamma): involved in, IEA

Identifier: GO:0140001
Parent terms: is a anatomical structure formation involved in morphogenesis
